Familial hypercholesterolaemia
Homo sapiens, PanelApp Australia gene panels (green: diagnostic grade; amber: borderline; red: low evidence)

This panel contains genes associated with familial hypercholestrolaemia. Please note MBS funding for familial hypercholestrolaemia covers: Characterisation of germline variants causing familial hypercholesterolaemia (which must include the LDLR, PCSK9 and APOB genes), requested by a specialist or consultant physician, for a patient: (a) for whom no familial mutation has been identified; and (b) who has any of the following: · (i) a Dutch Lipid Clinic Network score of at least 6; · (ii) an LDL-cholesterol level of at least 6.5 mmol/L in the absence of secondary causes; · (iii) an LDL-cholesterol level of between 5.0 and 6.5 mmol/L with signs of premature or accelerated atherogenesis Please also refer to the Dyslipidaemia panel.

Parent terms: is a Cardiovascular disorders

Genes on the panel (12):
- ABCG5 (ATP binding cassette subfamily G member 5): green, (biallelic; Sitosterolaemia 2, MIM# 618666) PMID:34304999 PMID:33907061
- ABCG8 (ATP binding cassette subfamily G member 8): green, (biallelic; Sitosterolemia	MONDO:0008863) PMID:23556150
- APOB (apolipoprotein B): green, (monoallelic; hypercholesterolemia, autosomal dominant, type B MONDO:0007751) PMID:24404629
- APOE (apolipoprotein E): green, (both monoallelic and biallelic (but biallelic mutations cause a more severe disease form); Hyperlipoproteinemia, type III (MIM#617347); Sea-blue histiocyte disease (MIM#269600)) PMID:27014949 PMID:34058468
- CAV3 (caveolin 3): amber, (monoallelic; Myopathy, distal, Tateyama type	614321; Rippling muscle disease 2	606072) PMID:32004987 PMID:28807458
- CYP27A1 (cytochrome P450 family 27 subfamily A member 1): green, (biallelic; Cerebrotendinous xanthomatosis	MONDO:0008948)
- LDLR (low density lipoprotein receptor): green, (monoallelic; Hypercholesterolemia, familial, 1 143890) PMID:10978268
- LDLRAP1 (low density lipoprotein receptor adaptor protein 1): green, (biallelic; Hypercholesterolemia, familial, 4, MIM# 603813) PMID:4351242
- LIPA (lipase A, lysosomal acid type): green, (biallelic; Cholesteryl ester storage disease, MIM# 278000; Wolman disease, MIM# 278000) PMID:11487567
- LPL (lipoprotein lipase): green, (monoallelic; Combined hyperlipidemia, familial, MIM# 144250)
- PCSK9 (proprotein convertase subtilisin/kexin type 9): green, (monoallelic; hypercholesterolemia, autosomal dominant, 3 MONDO:0011369) PMID:24404629 PMID:16577715
- SLC25A13 (solute carrier family 25 member 13): red, (biallelic; Citrullinemia, adult-onset type II, MIM#603471; Citrullinemia, type II, neonatal-onset, MIM#605814)
